Set: Top 500 down genes for SARS-CoV-2 infection in Rhesus macaques at Group 1 dose in Bronchoalveolar Lavage at 2 DPI from GSE156701
Species: Homo sapiens
Database: Enrichr library COVID-19 Related Gene Sets 2021
Study: GSE156701
Set type: gene sets from coronavirus studies: infection signatures, host interactors and screen hits
Resource: https://maayanlab.cloud/covid19/

Genes (432):
ABCA10, ABCA6, ABCA9, ABCB11, ABCG1, ABHD14A, ACER3, ACOT13, ACRBP, ACSF2, ACSM3, ACTN3, ADAMTS13, ADIPOQ, ADORA1, AIF1, AK9, AKAP9, ALDH2, ALDH3B2, ALMS1, ALOX12B, ALOX5, ALOX5AP, AMIGO2,
AMOTL1, AMY2B, ANKRD18A, ANKRD26, ANKRD37, ANKRD55, ANKUB1, APBB2, APOC1, APOC2, AR, ARHGDIB, ARHGEF28, ARHGEF37, ARID4A, ARL13B, ASB9, ATG9B, ATP6V0D2, ATP7A, ATP8B4, ATXN1, AVP, AWAT2, B3GNT5,
BACE1, BEX4, BFSP2, BHLHE41, BICD1, BIRC7, BMX, BTNL9, CACNB4, CAMK1D, CAPN11, CAPN12, CAPN9, CBLN4, CBY3, CCDC122, CCDC125, CCDC146, CCDC154, CCDC171, CCDC178, CCDC181, CCDC34, CCDC39, CCDC88B,
CCL15, CCL17, CCL18, CCNI, CCR10, CD101, CD164L2, CD177, CD19, CD1B, CD1E, CD2, CD52, CD96, CDA, CDCA7L, CENPM, CENPV, CEP290, CES1, CETN2, CFAP144, CFAP210, CFAP99, CFD,
CGNL1, CHCHD6, CHD6, CHI3L1, CHIT1, CHRNA10, CHRNA9, CIB3, CISD3, CLEC17A, CLEC2D, CLEC4D, CLEC4E, CLEC5A, CLGN, CLHC1, CLIP4, CNGA1, CNTRL, COLEC12, COX6C, COX7A1, CPA3, CRIP1, CROCC,
CRYBG3, CSPP1, CTSF, CYYR1, D2HGDH, DEPTOR, DIXDC1, DNAH1, DNAH11, DNAH12, DNAH2, DNAH5, DNAH6, DNAH9, DNASE1L2, DNLZ, DPM3, DPRX, DRC11, DRC12, DRC8, DYDC1, DYNC2H1, DYNLRB2, ECHDC2,
ENPP1, ERVW-1, EVL, F12, FABP4, FAM151A, FAM161A, FAM184A, FAM228B, FAM229B, FAM9C, FBN1, FCAMR, FCER1A, FCRL2, FER1L6, FEZ2, FFAR4, FGGY, FHL1, FILIP1, FIS1, FRMD4A, FSBP, FUOM,
GCC2, GCHFR, GCSAML, GEN1, GFRA2, GMCL1, GMFG, GOLGA6A, GOLGA7B, GPAM, GPD1, GPHN, GPR162, GPR34, GPR82, GPRC5B, GPX4, GRIP2, GSTK1, GSTO1, GTF2H5, GYPC, HAAO, HADH, HAGHL,
HIGD2A, HIPK2, HORMAD2, HOXB4, HOXB6, HOXB7, HPD, HPGDS, HSD17B14, HSF5, HSPBAP1, HTR4, IFNLR1, IFT25, IFT27, IFT74, IGF1, IGSF8, IL17D, IL17RE, INHBA, INTU, JAKMIP1, KCTD15, KIAA0825,
LAT, LCA5L, LEKR1, LENG1, LHB, LIN7B, LONRF2, LRRC26, LRRC36, LRRC43, LRRC71, LRRD1, LRRIQ1, LST1, LTA4H, LTB, LTK, LY86, MAB21L1, MAGIX, MAOB, MAP2, MAPK10, MARCO, MAT1A,
MATN2, MB, MC3R, MCOLN3, MEGF8, MEIG1, METRN, MICAL3, MMD, MMP12, MNS1, MOK, MORC4, MORN1, MORN3, MORN5, MPC2, MRC1, MRPL23, MT1F, MXD4, NAA16, NAALADL1, NBEA, NDUFA2,
NID1, NINJ2, NINL, NKAP, NLRC4, NME3, NME9, NMRAL1, NPHP1, NTN5, NUDT7, OBSL1, OR2A12, OR2A5, OR6V1, OVOL2, OXT, PABPC3, PCED1A, PCED1B, PFAS, PFDN5, PFN4, PGM5, PIK3IP1,
PIN4, PIWIL2, PLEKHF1, PLEKHH2, PLIN4, PLTP, PNLDC1, PON1, POPDC3, PPARG, PPFIA4, PPM1N, PPP1R13B, PPP1R36, PPP1R9A, PRAP1, PROCA1, PROS1, PRSS12, PSIP1, PTGDS, PTGS1, PTPRT, PXMP2, QPRT,
RAB13, RAC2, RAMP1, RASAL1, RETN, RIBC2, RIMBP2, RND1, RNPC3, RRAGD, RTKN2, RTN1, RYR1, S100A4, SAMD15, SAT2, SCAI, SCAND1, SCD, SCG3, SCGB1D4, SCGB2A1, SEC14L3, SERF2, SERPINI2,
SFTPC, SGSM1, SH2D4B, SIL1, SIM2, SLAMF9, SLC14A2, SLC25A27, SLC29A1, SLC6A16, SLFN11, SMAD9, SMIM10, SNX20, SNX29, SOD1, SORCS1, SPA17, SPAG16, SPEF2, SPINK2, SPINK8, SSPN, STAC, STARD9,
STAU2, STMND1, SUSD3, SVIL, SYNDIG1, TAGLN3, TBC1D10C, TCEA2, TCEAL2, TCF23, TECR, TEX9, TFPI, TGFBR3L, TIPE2, TLCD2, TMC5, TMEM107, TMEM121, TMEM182, TMEM256, TMEM91, TMEM95, TNNI2, TOMM7,
TOX2, TP53I13, TPGS1, TPSAB1, TRAPPC6A, TRHDE, TSGA10, TTC36, TTLL10, TXLNB, UBL5, UNC5C, UPF2, UPF3A, UPF3B, USHBP1, USP51, VAMP8, VEGFB, VIPR2, VMO1, VWF, WDR64, WFDC3, WFIKKN1,
YIPF7, YPEL2, ZMAT1, ZNF683, ZNF688, ZNF704, ZNF862
